Set: siderophore metabolic process
Species: Homo sapiens
Database: Harmonizome dataset GO Biological Process Annotations 2015
Description: The chemical reactions and pathways involving siderophores, low molecular weight Fe(III)-chelating substances made by aerobic or facultatively anaerobic bacteria, especially when growing under iron deficient conditions. The complexes of Fe(3+)-siderophores have very high stability constants and are taken up by specific transport systems by microorganisms; the subsequent release of iron requires enzymatic action. (Gene Ontology, GO_0009237)
Link: http://amigo.geneontology.org/amigo/term/GO:0009237
Set type: biological process

Genes (1):
BDH2
